HLX (Homo sapiens): relations recorded in MSigDB transcription factor motif sets

HLX has its expression controlled by CBFA2T2; CBFA2T3; CEBPA; FOXO1; FOXO3; FOXO4; HOXA9; IRF1; MEF2A; MEIS1; MYC; NF1; PAX4; RUNX1; SRY; TFDP1.